Organism: Homo sapiens
Source: Harmonizome dataset Pathway Commons Protein-Protein Interactions
Set type: interacting protein
Association: protein-protein associations from low-throughput or high-throughput protein-protein interaction data
Measurement: association by data aggregation

Genes (4):
CNGB1, GRAP2, PRPH, ROM1

Set: PRPH2
peripherin 2 (retinal degeneration, slow). The protein encoded by this gene is a member of the transmembrane 4 superfamily, also known as the tetraspanin family. Most of these members are cell-surface proteins that are characterized by the presence of four hydrophobic domains. The proteins mediate signal transduction events that play a role in the regulation of cell development, activation, growth and motility. This encoded protein is a cell surface glycoprotein found in the outer segment of both rod and cone photoreceptor cells. It may function as an adhesion molecule involved in stabilization and compaction of outer segment disks or in the maintenance of the curvature of the rim. This protein is essential for disk morphogenesis. Defects in this gene are associated with both central and peripheral retinal degenerations. Some of the various phenotypically different disorders are autosomal dominant retinitis pigmentosa, progressive macular degeneration, macular dystrophy and retinitis pigmentosa digenic. [provided by RefSeq, Jul 2008] (NCBI Entrez Gene Database, 5961)
Link: http://www.ncbi.nlm.nih.gov/gene/5961
